Organism: Homo sapiens
Source: MSigDB 2026.2.Hs, GO biological process

Members (11):
- CENPA (centromere protein A)
- CENPI (centromere protein I)
- CENPN (centromere protein N)
- CENPP (centromere protein P)
- CENPW (centromere protein W)
- HJURP (Holliday junction recognition protein)
- ITGB3BP (integrin subunit beta 3 binding protein)
- MIS18A (MIS18 kinetochore protein A)
- MIS18BP1 (MIS18 binding protein 1)
- NASP (nuclear autoantigenic sperm protein)
- OIP5 (Opa interacting protein 5)

Gene set: GOBP_CENP_A_CONTAINING_CHROMATIN_ASSEMBLY
CENP-A containing chromatin assembly
Exact source: GO:0034080
